Organism: Homo sapiens
Source: miEAA, miRBase Seed family mature

microRNAs (2):
- hsa-miR-548at-3p
- hsa-miR-548ay-3p

microRNA set: AAAACCG
